Organism: Homo sapiens
Source: miEAA, NPInter mature

microRNAs (18):
- hsa-miR-31-5p
- hsa-miR-4277
- hsa-miR-570-3p
- hsa-miR-218-1-3p
- hsa-miR-215-5p
- hsa-miR-33b-3p
- hsa-miR-760
- hsa-miR-616-3p
- hsa-miR-137-3p
- hsa-miR-329-3p
- hsa-miR-149-3p
- hsa-miR-339-5p
- hsa-miR-192-3p
- hsa-miR-515-3p
- hsa-miR-373-3p
- hsa-miR-874-3p
- hsa-miR-519e-3p
- hsa-miR-489-3p

microRNA set: POLR2E
